Phenotype: abnormal oropharyngeal lymphoid tissue morphology
Species: Mus musculus
Database: Mouse Genome Informatics, Mammalian Phenotype annotations of single-gene genotypes
Description: any structural anomaly of the circular lymphoid tissue formed by the lingual, pharyngeal, and facial tonsils
Identifier: MP:0002379
Synonyms: abnormal Waldeyer's ring morphology
Parent terms: is a abnormal mucosa-associated lymphoid tissue morphology

Genes whose perturbation gives this phenotype (1):
- Id2 (inhibitor of DNA binding 2): Id2<tm1Yyk>/Id2<tm1Yyk> PMID:12150889
